Organism: Homo sapiens
Source: Harmonizome dataset HPO Gene-Disease Associations
Set type: phenotype
Association: gene-phenotype associations by mapping disease genes to disease phenotypes
Measurement: association by data aggregation

Genes (28):
- PDGFRL (platelet derived growth factor receptor like)
- TGFBR2 (transforming growth factor beta receptor 2)
- STK11 (serine/threonine kinase 11)
- MCC (MCC regulator of Wnt signaling pathway)
- TP53 (tumor protein p53)
- FGFR3 (fibroblast growth factor receptor 3)
- AKT1 (AKT serine/threonine kinase 1)
- PMS2 (PMS1 homolog 2, mismatch repair system component)
- BUB1B (BUB1 mitotic checkpoint serine/threonine kinase B)
- MLH1 (mutL homolog 1)
- MLH3 (mutL homolog 3)
- PIK3CA (phosphatidylinositol-4,5-bisphosphate 3-kinase catalytic subunit alpha)
- MSH6 (mutS homolog 6)
- NRAS (NRAS proto-oncogene, GTPase)
- MSH2 (mutS homolog 2)
- RAD54B (RAD54 homolog B)
- DCC (DCC netrin 1 receptor)
- FLCN (folliculin)
- BAX (BCL2 associated X, apoptosis regulator)
- CTNNB1 (catenin beta 1)
- AXIN2 (axin 2)
- PTPN12 (protein tyrosine phosphatase non-receptor type 12)
- APC (APC regulator of Wnt signaling pathway)
- PTPRJ (protein tyrosine phosphatase receptor type J)
- EPCAM (epithelial cell adhesion molecule)
- SMAD4 (SMAD family member 4)
- EP300 (EP300 lysine acetyltransferase)
- BMPR1A (bone morphogenetic protein receptor type 1A)

Gene set: malignant gastrointestinal tract tumors
Link: http://compbio.charite.de/hpoweb/showterm?id=HP:0006749
